Organism: Mus musculus
Source: Alliance of Genome Resources curated wild-type expression
Aspect: anatomical structure

Genes expressed here (24):
- Acvrl1 (activin A receptor, type II-like 1): (TS28, knock-in reporter)
- Adamts5 (ADAM metallopeptidase with thrombospondin type 1 motif 5): (TS28, knock-in reporter)
- Adgrb2 (adhesion G protein-coupled receptor B2): (TS28, knock-in reporter)
- Adgre5 (adhesion G protein-coupled receptor E5): (TS28, knock-in reporter)
- Arf6 (ARF GTPase 6): (TS27, RNA in situ) PMID:21069828
- Axl (AXL receptor tyrosine kinase): (TS28, knock-in reporter)
- Efemp2 (epidermal growth factor-containing fibulin-like extracellular matrix protein 2): (TS28, knock-in reporter)
- Fzd1 (frizzled class receptor 1): (TS28, knock-in reporter)
- Gabbr1 (gamma-aminobutyric acid type B receptor subunit 1): (TS28, knock-in reporter)
- Grk5 (G protein-coupled receptor kinase 5): (TS28, knock-in reporter)
- Gsk3b (glycogen synthase kinase 3 beta): (TS28, knock-in reporter)
- Lats2 (large tumor suppressor 2): (TS28, knock-in reporter)
- Lmbr1l (limb region 1 like): (TS28, knock-in reporter)
- Mapkapk2 (MAP kinase-activated protein kinase 2): (TS28, knock-in reporter)
- Mmp17 (matrix metallopeptidase 17): (TS28, knock-in reporter)
- Mtmr2 (myotubularin related protein 2): (TS28, knock-in reporter)
- Sema5a (sema domain, seven thrombospondin repeats (type 1 and type 1-like), transmembrane domain (TM) and short cytoplasmic domain, (semaphorin) 5A): (TS28, knock-in reporter)
- Sema6c (sema domain, transmembrane domain (TM), and cytoplasmic domain, (semaphorin) 6C): (TS28, knock-in reporter)
- Slc40a1 (solute carrier family 40 (iron-regulated transporter), member 1): (TS28, knock-in reporter)
- Slc9a6 (solute carrier family 9 (sodium/hydrogen exchanger), member 6): (TS28, knock-in reporter)
- Smoc2 (SPARC related modular calcium binding 2): (TS28, immunohistochemistry) PMID:18582461
- Tgfbr1 (transforming growth factor, beta receptor I): (TS28, knock-in reporter)
- Tlx1 (T cell leukemia, homeobox 1): (TS28, knock-in reporter) PMID:11356032
- Tnc (tenascin C): (TS28, immunohistochemistry) PMID:7687262

Structure: spleen trabeculum
Identifier: EMAPA:35808
Parent terms: part of spleen
